Organism: Homo sapiens
Source: Enrichr library Jensen COMPARTMENTS
Set type: proteins located in a subcellular compartment
Resource: http://compartments.jensenlab.org/

Genes (133):
- PPIG (peptidylprolyl isomerase G)
- KIF21A (kinesin family member 21A)
- USP8 (ubiquitin specific peptidase 8)
- TPX2 (TPX2 microtubule nucleation factor)
- ITGA2 (integrin subunit alpha 2)
- DIAPH3 (diaphanous related formin 3)
- KLHL21 (kelch like family member 21)
- HAAO (3-hydroxyanthranilate 3,4-dioxygenase)
- LRBA (LPS responsive beige-like anchor protein)
- PPFIA1 (PPFI scaffold protein A1)
- CLASP1 (cytoplasmic linker associated protein 1)
- WNT8A (Wnt family member 8A)
- MC2R (melanocortin 2 receptor)
- PHLDB2 (pleckstrin homology like domain family B member 2)
- MATN3 (matrilin 3)
- SHB (SH2 domain containing adaptor protein B)
- CD79A (CD79a molecule)
- URI1 (URI1 prefoldin like chaperone)
- C4A (complement C4A (Chido/Rodgers blood group))
- TDO2 (tryptophan 2,3-dioxygenase)
- INSRR (insulin receptor related receptor)
- NDEL1 (nudE neurodevelopment protein 1 like 1)
- EGLN1 (egl-9 family hypoxia inducible factor 1)
- ANO5 (anoctamin 5)
- MBL2 (mannose binding lectin 2)
- NUMA1 (nuclear mitotic apparatus protein 1)
- CTBP1 (C-terminal binding protein 1)
- PRL (prolactin)
- KIFC1 (kinesin family member C1)
- IDO2 (indoleamine 2,3-dioxygenase 2)
- TWIST1 (twist family bHLH transcription factor 1)
- TCOF1 (treacle ribosome biogenesis factor 1)
- GSTT1 (glutathione S-transferase theta 1)
- LEFTY1 (left-right determination factor 1)
- KTN1 (kinectin 1)
- FLAD1 (flavin adenine dinucleotide synthetase 1)
- ECT2 (epithelial cell transforming 2)
- GSTZ1 (glutathione S-transferase zeta 1)
- WHRN (whirlin)
- TRMT1 (tRNA methyltransferase 1)
- NAT2 (N-acetyltransferase 2)
- FMN1 (formin 1)
- CNTLN (centlein)
- CARS1 (cysteinyl-tRNA synthetase 1)
- TRPC4 (transient receptor potential cation channel subfamily C member 4)
- ERICD (E2F1-regulated inhibitor of cell death)
- PNCK (pregnancy up-regulated nonubiquitous CaM kinase)
- MAP2K7 (mitogen-activated protein kinase kinase 7)
- ARHGEF2 (Rho/Rac guanine nucleotide exchange factor 2)
- CLASRP (CLK4 associating serine/arginine rich protein)
- TUBA1C (tubulin alpha 1c)
- HADH (hydroxyacyl-CoA dehydrogenase)
- IDO1 (indoleamine 2,3-dioxygenase 1)
- CYP2E1 (cytochrome P450 family 2 subfamily E member 1)
- SH3GL1 (SH3 domain containing GRB2 like 1, endophilin A2)
- AGTPBP1 (ATP/GTP binding carboxypeptidase 1)
- TTLL9 (tubulin tyrosine ligase like 9)
- NIN (ninein)
- PPFIA3 (PPFI scaffold protein A3)
- PARD3 (par-3 family cell polarity regulator)
- ACMSD (aminocarboxymuconate semialdehyde decarboxylase)
- CCAR1 (cell division cycle and apoptosis regulator 1)
- DSP (desmoplakin)
- AMPD1 (adenosine monophosphate deaminase 1)
- ARG2 (arginase 2)
- TUBA3C (tubulin alpha 3c)
- ERC1 (ELKS/RAB6-interacting/CAST family member 1)
- LTA (lymphotoxin alpha)
- APEH (acylaminoacyl-peptide hydrolase)
- NEDD1 (NEDD1 gamma-tubulin ring complex targeting factor)
- FOSL1 (FOS like 1, AP-1 transcription factor subunit)
- MAPRE3 (microtubule associated protein RP/EB family member 3)
- TOX (thymocyte selection associated high mobility group box)
- PACRG (parkin coregulated)
- CRYGD (crystallin gamma D)
- SIVA1 (SIVA1 apoptosis inducing factor)
- IL31RA (interleukin 31 receptor A)
- GATD3 (glutamine amidotransferase class 1 domain containing 3)
- VPS72 (vacuolar protein sorting 72 homolog)
- POMC (proopiomelanocortin)
- AFM (afamin)
- RUNX1 (RUNX family transcription factor 1)
- LEFTY2 (left-right determination factor 2)
- TXNL1 (thioredoxin like 1)
- NDE1 (nudE neurodevelopment protein 1)
- DNAJC22 (DnaJ heat shock protein family (Hsp40) member C22)
- BABAM2 (BRISC and BRCA1 A complex member 2)
- CD40LG (CD40 ligand)
- SRPX2 (sushi repeat containing protein X-linked 2)
- DCTN2 (dynactin subunit 2)
- TTL (tubulin tyrosine ligase)
- ADGRL3 (adhesion G protein-coupled receptor L3)
- RUNX1T1 (RUNX1 partner transcriptional co-repressor 1)
- KANK1 (KN motif and ankyrin repeat domains 1)
- IFNL3 (interferon lambda 3)
- TTLL1 (TTL family tubulin polyglutamylase complex subunit L1)
- KYNU (kynureninase)
- TNFRSF9 (TNF receptor superfamily member 9)
- CEP350 (centrosomal protein 350)
- TUBA3D (tubulin alpha 3d)
- OPN1LW (opsin 1, long wave sensitive)
- EPAS1 (endothelial PAS domain protein 1)
- FOLH1 (folate hydrolase 1)
- FOSL2 (FOS like 2, AP-1 transcription factor subunit)
- KIF11 (kinesin family member 11)
- RFK (riboflavin kinase)
- CEP135 (centrosomal protein 135)
- RIC1 (RIC1 partner of RAB6A GEF complex)
- KMO (kynurenine 3-monooxygenase)
- PAFAH1B1 (platelet activating factor acetylhydrolase 1b regulatory subunit 1)
- SNX1 (sorting nexin 1)
- CYP1A2 (cytochrome P450 family 1 subfamily A member 2)
- CNTN6 (contactin 6)
- SERPINA5 (serpin family A member 5)
- HPGDS (hematopoietic prostaglandin D synthase)
- SULT1A1 (sulfotransferase family 1A member 1)
- PAH (phenylalanine hydroxylase)
- BCAN (brevican)
- TLR1 (toll like receptor 1)
- FGG (fibrinogen gamma chain)
- MAP7 (microtubule associated protein 7)
- TAF8 (TATA-box binding protein associated factor 8)
- USP4 (ubiquitin specific peptidase 4)
- SP3 (Sp3 transcription factor)
- GPR176 (G protein-coupled receptor 176)
- THOC2 (THO complex subunit 2)
- LIFR (LIF receptor subunit alpha)
- TRIM36 (tripartite motif containing 36)
- KYAT1 (kynurenine aminotransferase 1)
- HAL (histidine ammonia-lyase)
- CRYM (crystallin mu)
- CYP1B1 (cytochrome P450 family 1 subfamily B member 1)
- MAP4 (microtubule associated protein 4)

Gene list: Cortical microtubule cytoskeleton
